Disease: spermatogenic failure 64
Species: Rattus norvegicus
Database: Alliance of Genome Resources disease annotations
Description: A spermatogenic failure characterized by male infertility due to oligoasthenoteratozoospermia or nonobstructive azoospermia that has material basis in homozygous or compound heterozygous mutation in the FBXO43 gene on chromosome 8q22.2.
Identifier: DOID:0112353
Synonyms: SPGF64
Parent terms: is a autosomal recessive disease; is a spermatogenic failure
Evidence codes: IEA electronic annotation

Associated genes (1):
- Fbxo43 (F-box protein 43): implicated via orthology, IEA based on FBXO43 (Hsa)
